# regulation of neutrophil mediated cytotoxicity

Organism: Gallus gallus
Source: Gene Ontology annotations
Aspect: biological process
Evidence codes: IEA electronic annotation; ISS sequence or structural similarity

Any process that modulates the rate, frequency or extent of neutrophil mediated killing of a target cell, the directed killing of a target cell by a neutrophil.

Genes annotated directly (2):
- DNASE1L3 (deoxyribonuclease 1 like 3): involved in, IEA
- DNASE1 (deoxyribonuclease 1): involved in, ISS PMID:29191910

Identifier: GO:0070948
Synonyms: regulation of neutrophil mediated cell killing
Parent terms: is a regulation of leukocyte mediated cytotoxicity; is a regulation of myeloid leukocyte mediated immunity
Regulates: regulates neutrophil mediated cytotoxicity
